GO term: signal transduction involved in filamentous growth
Species: Candida albicans SC5314
Database: Gene Ontology annotations
Description: Relaying of environmental signals promoting filamentous growth.
Identifier: GO:0001402
Parent terms: is a signal transduction; part of filamentous growth
Aspect: biological process
Evidence codes: IBA biological aspect of ancestor; IGI genetic interaction; IMP mutant phenotype

Genes annotated directly (9):
- MSB2 (Msb2p): involved in, IBA
- GPA2 (guanine nucleotide-binding protein subunit alpha): acts upstream of or within, IGI with CGD:CAL0002585 PMID:15302825; IMP PMID:12477787
- GPR1 (Gpr1p): acts upstream of or within, IMP PMID:15667329; IMP PMID:15673611; IGI with CGD:CAL0006538 PMID:15302825
- CPP1 (tyrosine/serine/threonine protein phosphatase): acts upstream of or within, IGI with CGD:CAL0005224 PMID:9398674
- CHK1 (Chk1p): acts upstream of or within, IMP PMID:39290132
- CDC5 (polo kinase): acts upstream of or within, IMP PMID:12802083
- CYR1 (adenylate cyclase): acts upstream of or within, IGI with CGD:CAL0006456 PMID:12802083; IMP PMID:11694594; IMP PMID:21992526
- HMS1 (Hms1p): acts upstream of or within, IMP PMID:22365851
- MEP2 (ammonium permease): acts upstream of or within, IGI with CGD:CAL0001810, CGD:CAL0006364, CGD:CAL0000906, CGD:CAL0003246 PMID:15819622
